Organism: Homo sapiens
Source: Harmonizome dataset PFOCR Pathway Figure Associations 2023
Set type: pathway

Genes (28):
- ANGPT2 (angiopoietin 2)
- ATF4 (activating transcription factor 4)
- BLMH (bleomycin hydrolase)
- CD4 (CD4 molecule)
- CDH10 (cadherin 10)
- CTNNB1 (catenin beta 1)
- EGR1 (early growth response 1)
- FGF13 (fibroblast growth factor 13)
- FGFR2 (fibroblast growth factor receptor 2)
- FZD9 (frizzled class receptor 9)
- GNAS (GNAS complex locus)
- HOXB7 (homeobox B7)
- IL27RA (interleukin 27 receptor subunit alpha)
- JUN (Jun proto-oncogene, AP-1 transcription factor subunit)
- KRT18 (keratin 18)
- MYLK (myosin light chain kinase)
- NAB1 (NGFI-A binding protein 1)
- NKX3-1 (NK3 homeobox 1)
- PAQR3 (progestin and adipoQ receptor family member 3)
- PAWR (pro-apoptotic WT1 regulator)
- PHIP (PHIP subunit of CUL4-Ring ligase complex)
- PKD2 (polycystin 2, transient receptor potential cation channel)
- PTGER4 (prostaglandin E receptor 4)
- PTN (pleiotrophin)
- RASGRP1 (RAS guanyl releasing protein 1)
- RPRM (reprimo, TP53 dependent G2 arrest mediator homolog)
- STMN1 (stathmin 1)
- WNT8B (Wnt family member 8B)

Gene list: PMC3145607__F5
Ingenuity Pathway Analysis (IPA) on genes modulated by BaP in G1-enriched MCF7 cell cultures (Pathway Figure Optical Character Recognition, )
Study: PMC3145607
Link: https://pfocr.wikipathways.org/figures/PMC3145607__F5.html
